Organism: Homo sapiens
Source: Harmonizome dataset GO Biological Process Annotations 2025
Set type: biological process
Association: gene-biological process associations from curated gene annotations
Measurement: association by literature curation

Genes (8):
BLM, WRN, SLX1A, TERF1, POT1, SLX4, RECQL4, TERF2

Set: telomeric D-loop disassembly
Link: http://amigo.geneontology.org/amigo/term/GO:0061820
